# adult posterior hindgut circular muscle cell

Organism: Drosophila melanogaster
Source: Alliance of Genome Resources curated wild-type expression

Muscle cell of the circular muscle of the adult posterior hindgut, located as an outside layer to the inner longitudinal fibers. It is a single layer of thick, closely set circular fibers. Muscular fibers are 3um thick and 10um wide in the rectal sac, and 3-5um thick in the posterior rectum.

Genes expressed here (1):
- eve (even skipped): (adult stage, in situ reporter) PMID:21195352

Identifier: FBbt:00003539
Parent terms: is a adult circular muscle cell; is a adult hindgut muscle cell; part of adult posterior hindgut
